METTL2A
Homo sapiens, Enrichr library BioPlex 2017

Set type: proteins that physically interact with the named protein or belong to its complex
Resource: http://bioplex.hms.harvard.edu/

Genes (12):
NDUFS1, NDUFS6, ID4, MTIF2, MCCC1, TOP3A, NDUFAF5, UBR4, NDUFAF7, CPNE7, METTL2B, UBR2
